GABA-ergic synapse
Homo sapiens, Enrichr library Jensen COMPARTMENTS

Set type: proteins located in a subcellular compartment
Resource: http://compartments.jensenlab.org/

Genes (153):
KNOP1, NEUROD6, RAB18, DLG4, NXN, CAMLG, SEMA4B, HOMER1, SV2A, PTPRD, NRP2, MAGI2, GRIN2A, NPY, NMUR2, XK, HOMER2, EXOSC1, CCK, SP8, NTRK2, CNR2, GRM5, CASTOR3P, EPHA7,
GRIP1, CNTN3, PLXNB1, SST, CHL1, CADM1, PCDHGC5, SYP, NPAS4, OPRK1, GRM1, GABRQ, P4HB, NLGN3, AP5B1, PVALB, ARF5, SLC6A11, GRIA1, KCNC1, NPTN, DNPH1, ADCY7, ADAMTSL1, MARCHF7,
ARHGEF9, SLC32A1, DMD, GRM7, AMPH, CALM2, ANK3, BHLHE22, OFCC1, GLRB, MGLL, IQCK, FMR1, PIN1, GRIN1, KLHL17, REM2, KCNIP1, ANO2, NRG2, ADORA1, CBLN1, DLGAP1, CALB1, GAD1,
OXT, GABRA4, RNPEP, HCRT, NFASC, PDYN, BRF1, ZDHHC12, GABRA2, SLC17A6, ST8SIA4, HOMER3, WARS1, SLC12A2, SEPTIN11, SLC17A8, LHX6, CFDP1, GRIN2B, BDNF, GLRA1, NRXN3, NLGN1, CDKL5, KIRREL2,
SLC17A7, ZG16, SLITRK3, NRXN2, DBN1, KCND2, CNR1, NLGN2, KCNJ6, PITX3, GYPE, CAMK2A, AACS, MECP2, ADRB3, SEMA4D, GARS1, CSPG5, KDM4A, GAD2, STH, CARF, SYN1, CRH, CKAP4,
FGF14, SLC6A5, STX1B, SACS, GRIN3A, TRNAU1AP, BSN, RNF34, UBE3B, CWC22, SLC6A13, WNT3, UNC13C, NRXN1, KIDINS220, SLC12A5, KCND3, SEMA3F, CALB2, GNPTAB, GPHN, CBLN4, GABARAP, NLGN4X, SLC6A1,
SLC1A2, SLC6A12, DAG1
